Gene set: layer 6 of CCx
Species: Mus musculus (genes given as human orthologs)
Database: Harmonizome dataset Allen Brain Atlas Adult Mouse Brain Tissue Gene Expression Profiles
Set type: tissue
Association: gene-tissue associations by differential expression of gene across tissues
Measurement: gene expression by in situ hybridization

High expression (296):
FCER1A, YBX2, PPID, TBC1D24, MIA2, CDON, PI15, ZSWIM4, DDIAS, HIVEP1, CFAP251, PHF24, ART3, DEDD, POLL, CYP17A1, FAM227B, DIP2B, SDK2, CEL, KIAA1217, GALNT9, CDH11, SRPX, GNG12,
SGTB, KRT80, EPHB6, MYBL1, ATP6V0C, DOC2A, CORT, ARHGAP25, TLE4, SLA, OR4E2, LEFTY2, NLRP12, USPL1, FANCD2, ADGRF1, TMEM63C, GRM3, COL12A1, ALAS2, ATP6V0E2, TMEM74, EEF1D, CDKL3, CHSY3,
DYNLL1, TMEM200A, DKK3, NXT1, MARS2, USF1, CDIPT, ADRA1A, ANG, STMN1, SCAMP5, GALNT14, ALX4, WNT16, FER, TBR1, POLR2H, EID1, MADD, MALL, ROCK2, CHN1, RAI14, OPN1LW, ATP6V0D1,
ELP5, RNF186, PTK2, TOX, GPR176, ST6GAL2, GRIK3, TFR2, MYL4, B3GALT2, SULF2, LRATD2, FAM131B, SYNGR1, GK5, NEB, PRICKLE1, ZNF365, GZF1, IMP4, CYB5R4, RNF14, UBE2K, KCNIP3, TRPM5,
PAPOLB, NR1H4, LOC100129924, HIGD1C, IL11RA, LDB2, ABHD17A, SLC15A4, PNPLA5, IGSF21, DNAH10, SIRPB1, LYPD8, RELL1, MBIP, NDUFB9, PRRT3, BMP3, GATA1, TRAK2, GCFC2, PPME1, CDK2AP2, NEU3, SERINC2,
WDR54, VAMP5, SLC35F4, SNW1, MRPL38, RNPEP, HIP1R, VIPR1, CYP2C8, RGS11, SSTR4, MRPL41, SSBP3, NARS2, ODAM, SHBG, SREBF2, PCNX2, PYCR2, TANC2, PPARA, PFKP, METTL1, CCDC185, TMEM132A,
MTERF2, FOSB, BBS1, RAB26, TBC1D25, SLC1A2, PIM3, CCAR2, HK1, ANXA7, LGALS2, ZSWIM5, POLR2F, OC90, WDR48, DHX35, NT5C, DYDC2, AFDN, SFT2D1, DAPK3, ABCB6, TMEM52B, PSMC2, TUBGCP2,
OR10J5, PPP2R2C, NDUFC2, MYO5A, DLG5, CREG2, ERCC1, CCN2, TTC9B, HOXA6, HERC4, TAS2R13, PIANP, LIPG, FBXO11, PKP4, CRISP1, PTGS1, JADE2, ARAP2, ETV5, MTR, NLN, FMO2, PTP4A1,
UQCC4, KCTD17, MAP3K5, FXYD7, SIRT1, SLC14A2, TRIM32, PLCL2, KLHDC3, KRT16, PHKA2, DTX4, TRPA1, SLCO1A2, SCAI, GPM6A, GNL2, LDHA, RXFP1, PCDHA12, VAMP2, RTN4RL2, SNCA, FTH1, ALDOA,
TMEM150A, PSD3, PSMC3, CSMD1, OSBPL1A, FABP3, FCN1, PRDM1, CDK13, LACTB2, PGAM5, LPCAT4, NPTX2, MARCHF6, CHRNG, CCDC175, ALDH1B1, NANOS3, NCK2, LTK, DARS2, BRK1, PSME4, OGFRL1, TCEANC2,
LYZL4, CCN1, EIF4A1, SNAI3, MAPK8, PPIL1, SPATA31F1, HCFC2, NEK6, PDAP1, LRP2, SATB1, FAM117B, TMEM178A, TOPORS, HECW2, MAP3K10, CD34, UAP1, VHL, TRUB2, FMN2, FAM163B, ATF6, NOPCHAP1,
ADD1, LAMC2, CREBBP, BTBD8, NCKAP1, LOC100506944, PDE1A, KCNMB4, ADGRA1, C1orf162, TPD52, LY9, MAN1C1, TLE1, IGSF9B, RMDN1, DMAC1, CXCL12, PPP6C, MLLT3, MLF2

Low expression (300):
CYSRT1 NOD2 RNF207 FASLG C1orf53 SLC41A3 CFAP206 CPA1 LCA5L ZBBX GALM SDCBP2 LRRC8E RPL12 TMCO4 C5 LYG1 MANSC4 RBM39 TTLL3 C12orf42 ACCS SERPINA5 CARD9 SCGB3A2
TRDN PTBP3 ZCCHC4 PTS SPAG1 SPRY1 TBC1D4 CYSLTR1 PPCS PBX1 DCDC2 SNORC GJA8 RAD9B GDF2 C3 FGL2 IL24 TMEM207 GGN TAP1 FKBP14 FGB IRGM CATSPERB
ANGPT1 MMP23B PRSS56 LAMA1 PDSS2 GCKR CIDEB TNK1 SLC22A8 GPX7 SLFNL1 CRIPTO CPB1 CMTM7 PRELP ITIH5 EPB41L5 TAF4B NAGA RRAD DCTD FBRS ANKRD2 PIGV ADAMTS12
PROC UBE2F DHTKD1 DNAAF2 DPY19L4 CCL19 GOLT1A ADGRG3 PTPN18 RASA4 TAF6L PTGR2 ERMAP ACOT4 MAD2L1 MRPS5 UNC13D TCAIM RENBP OR4C45 CDH17 TRIML1 RNF222 ATP4A PEG10
LRRN4 RBM47 MEP1B AOX1 CCL28 DDB2 MYO1F MAB21L3 TTC12 C12orf71 PCTP BUB1 ART4 EPHX1 GREB1 LRRC32 FILIP1L RYK TIMD4 LDOC1 MBD5 CDH22 LOC152586 CNTD1 ZBTB14
SOCS6 CARNS1 NSG1 KARS1 TEX55 MTBP NEK4 DMC1 TRIB3 ITIH2 HIPK4 GPR174 CNPY1 RGS1 GAL TMEM120B LCP1 ABCC6 GPC6 CCDC54 TSPAN9 TRPC7 ALPG BAZ2B SYVN1
TKFC PDE6D DACH1 DNAJC1 ZNF208 TSR3 SERPING1 ARHGEF12 CHIA RBM4B ATP5MC1 WDR38 IFT70A CACNG1 ARL9 SLC16A4 ASPH MPPED2 ADH7 PELI3 MYOM2 COL11A1 CCRL2 CNDP1 ARHGAP24
ARTN ERP27 TRIM26 OOSP2 FAIM STC1 C5AR1 OR5J2 PRELID2 CENPQ FN1 OAS1 IFI35 KANSL3 RASSF8 PARD3 TRAF3IP3 SH3BP1 CD19 ASAH2 CALB2 EMP3 MPZ TAGLN2 ETFA
PFDN2 CCDC177 ISLR ALKBH5 ARHGAP22 C5orf52 P2RY13 CBLC PARP16 HYAL3 NEK5 PHKB CNBD2 PKD1L3 LPAR3 BCL2L12 TMEM236 FGF1 DCPH1 BCL2L10 FEZF1 LPIN3 KIFC1 CIAO3 SLC35G1
ELMO3 ABCC1 TRIOBP HSPB1 GPLD1 TAS2R39 WDSUB1 TAS2R4 GZMK BMP6 SEC31B RREB1 CCNO NLRP5 ADGRE1 ZNF518A MAP7D3 MCRIP2 EFHD1 TRIM42 CCDC78 SDR9C7 CRTAP SBSN UGT1A4
STAT5B CEP162 HSD17B2 CACNB2 MARCHF1 SACK1H H1-2 MYBBP1A OR9Q1 LOC100507656 A2M PALM2AKAP2 HOMER3 IGFBP2 SPON2 KCTD19 CELA1 RHBDF2 SLC4A4 ANKUB1 LIMK2 GLRX2 COMMD1 LY6G5C SLC22A14
ATP1B2 STK3 CUL7 HEPH PHOSPHO2 C3orf52 HORMAD2 EHD2 KERA MAGEB5 SLC27A2 UBE2D2 CCDC137 FRMD4A ZNF423 PNMA3 SELENOO SCN11A ASB2 MBNL3 APOE ATAD2B GPX1 IKZF1 H2BC7
